Regulator (lncRNA or gene): HOXA5 (homeobox A5)
Species: Homo sapiens
Database: LncTarD

Positively regulated targets (1):
- LINC00312 (long independently transcribed non-coding RNA 312): Non-small cell lung cancer, transcriptional regulation, cell proliferation(-);apoptosis process(+); PMID 28338293
